Organism: Mus musculus
Source: Enrichr library MGI Mammalian Phenotype Level 4 2024
Set type: genes associated with a phenotype
Resource: http://www.informatics.jax.org/

Genes (196):
Acadvl, Ace, Ace2, Adcy9, Adipoq, Adra1b, Afap1l2, Agtr1a, Akap10, Anapc7, Ank2, Ap4e1, Arid1a, Arl5a, Arrdc2, Asap1, Asphd1, Tat, Atp1a1, Atp2b3, Atp8b1, Bmal1, Bmp10, Bmp6, Braf,
Cacna1c, Cacna1d, Cacna1g, Cacna2d2, Calca, Camk2d, Cand1, Cap2, Casq2, Ccdc28a, Ccr6, Cela2a, Chd4, Chmp2b, Clock, Cpeb2, Cpxm2, Ctsa, Cyp27a1, Ddah1, Ddc, Dgkb, Dhx9, Dll1, Dmp1,
Dnajc13, Dpp8, Dsp, Efcab14, Efna1, Enpp1, Epas1, Epha3, Exosc1, Ffar3, Fkbp4, Foxp1, Gabra2, Galc, Gatm, Gbe1, Gch1, Gja1, Gla, Gnai2, Hcn1, Hcn4, Hcrt, Hdac2, Hells,
Hey2, Hipk3, Hsf5, Ido1, Ighmbp2, Ikzf1, Il18r1, Il33, Inpp5d, Insig2, Irag1, Ist1, Itgb3, Kcna1, Kcna7, Kcnh2, Kl, Klhl40, Lama4, Lamtor3, Lcorl, Lep, Lepr, Lmna, Lmtk2,
Maged1, Masp1, Mc2r, Mecp2, Mef2a, Mindy2, Mir1a-2, Mmaa, Mmp13, Myh10, Myo6, Nadsyn1, Nav1, Ncor1, Ndufa6, Ndufa7, Ndufs4, Nedd4l, Nos3, Npas2, Npy1r, Nrg1, Ntf3, Nucb2, Nutf2,
Oplah, P4ha3, Pdc, Pdgfc, Pepd, Pik3cb, Pla2g10, Ppargc1a, Ppargc1b, Prkag2, Ptpn11, Ptpn18, Pts, Rab3gap2, Rab4a, Rest, Rgs6, Rxra, Ryr2, Scarb1, Scn1a, Scn5a, Scoc, Sfswap, Sh3pxd2b,
Shox2, Siral2, Six1, Slc29a1, Slc29a3, Slc6a6, Slc8a1, SLFN12, Smarcc2, Smn1, Smo, Spa17, Spag17, Spock1, Srsf5, Stk39, Syne1, Tbx3, Tead1, Tex2, Tfap4, Tgfb1, Th, Thbs1, Thra,
Tnf, Tnfrsf17, Tnnc1, Tnnt2, Topors, Trh, Trim55, Tyro3, Ubap2l, Uhrf2, Unc45a, Vegfa, Wars1, Wbp1l, Wsb2, Zdhhc16, Zfp280d, Zfp541, Zfp593, Zfpm2, Zscan10

Set: Decreased Heart Rate MP:0005333
